Therapeutic Target Database, discontinued target

Drugs by highest clinical status
Discontinued in Phase 2: DRAFLAZINE (modulator)


Target: Nucleoside transporter (SLC)
